Organism: Danio rerio
Source: FishEnrichr library KEGG 2019
Set type: genes taking part in a curated pathway

Genes (57):
amdhd2, chia.2, chia.3, chia.4, chia.6, chs1, chs2, chs3, chs4, cmah, cmasa, cmasb, cyb5r1, cyb5r2, cyb5r3, cyb5r4, fcsk, fpgt, gale, galk1, galt, gck, gfpt1, gfpt2, gfus.1,
gkup, gmds, gmppaa, gmppab, gmppb, gne, gnpda1, gnpda2, gnpnat1, gpia, gpib, hexa, hexb, hk1, hk2, hkdc1, mpi, nagk, nanp, nansa, npl, pgm1, pgm2, pgm3, pmm2,
renbp, uap1, uap1l1, ugdh, ugp2a, ugp2b, uxs1

Set: Amino sugar and nucleotide sugar metabolism
